# GATA5 (GATA binding protein 5)

Organism: Homo sapiens
Source: ChEA3, GTEx co-expression library
Content: the 300 genes whose expression follows the factor's most closely across GTEx samples

Co-expressed genes (300):
VSIG1 XYLT2 DCAF12L1 SRC CA9 ERLN TMEM92 SLC9A4 VSIG2 SLC52A3 PGC CBLIF GATA6-AS1 CTSE ATP4A FATE1 LIPF TRPC5OS KCNE2 RNASE1 MAGEB1 FOXP4 DEFB123 DEFB119 CYSTM1
CLDN18 TAF7L ATP4B ISYNA1 NXF3 TFF2 DMRT1 TRIM50 BCL2L14 QSOX1 PRAME STARD10 MAGEB3 KIAA1210 PRND CYP2S1 RTL9 ANXA10 EPN1 MUC1 WFDC6 LINC02381 PDILT CST9L EPPIN
CMTR1 CLIC6 B4GALNT3 CAPN9 SEPTIN14 ASB9 ATF7IP2 FER1L6 SERPINA5 MIR202HG WNK3 REEP6 PSCA MAGEB4 C9orf152 GLUD2 PDXDC1 PGA4 TRIM74 RFLNA GSTM3 ALDH1A1 LINC00365 PASD1 OOSP2
MUC5AC KEL FOXR2 INSRR MECOM MAGEA4 MUC6 IFI27L1 TFF1 SLC26A9 MAGEB2 FER1L4 CAPN13 FSIP2 MAGEC2 ANHX MAGEC1 NCOA7-AS1 CCKAR PGA5 LUZP4 DCAF4L2 VILL TFDP3 ADAM28
SMIM24 HMGN5 MAGEA3 DCAF8L2 RBMXL3 ACE2 ACE PLEKHJ1 CHRM3-AS2 PPP4R3C PGA3 DCAF4L1 CTCFL SULT1C2 CNTD1 ESPN SULT1C5P TRIM28 TSPYL6 MAGEB6 ACTL8 CACFD1 SSX3 ESX1 CHEK2P2
PRR23A TDRD12 SPATA20 LINC01148 GGA1 DAZL MAGEA1 SRRT ESRRG AXDND1 TOPAZ1 SMIM22 DMRTC2 RNF17 SLC60A1 MMEL1 GHRL CHODL GKN2 LINC00605 TDRG1 CCDC172 ASZ1 FMR1NB C22orf23
SUPT5H GDPD4 ZNF560 MEIOSIN TEX264 CARD10 TSPY2 CAPN8 CPSF1 MAGEB10 ERGIC3 LINC00865 SYCP3 MAGEA6 SMC1B DCAF8L1 MOV10L1 PAGE5 PIK3C2G SYCP2 STK31 TEX101 UBR4 ATXN2L ZNF541
MAJIN BAG6 MEIOB SLC4A2 TRIM60 TBX22 DNAJC5G TTC39A SHOC1 SPO11 PAGE1 GKN1 GAK DPPA2 AKR1B10 SYCP1 PTPRVP TEX19 SSUH2 CXCL17 BSG SLC25A35 TRIM71 MYH13 LINC00564
MMP15 DOT1L PRDM9 RBM46 C19orf84 KCTD19 TDRD1 PRDM16-DT FKBP6 DGKD C18orf63 TEX15 SCAND3 PHF8 DMRTB1 MEX3B TUBB4B VCX3A DPEP3 PGAP6 MORC1 DDX43 TSPY1 LINC01947 DDX4
PIWIL2 TERB1 BUD23 PRR23B PALM3 LINC01019 RHOXF2 ZCWPW1 KCNK13 VRTN C5orf47 BAIAP2L1 MAGEB16 FOXR1 HNF1A-AS1 TEX14 TMEM238L SLC25A31 TKTL1 MOV10 GATA6 HERC5 TSPY10 STRN4 RAD51AP2
VWA2 FRMD1 TOMM34 PRRC2A COL2A1 INHA EXD1 EID3 ADAD2 FBXW5 XAGE5 CFAP144P1 FBRS C2orf78 TDRD10 HORMAD2 SRRM2-AS1 PPM1G CCNB3 IZUMO1 SAGE1 ZNF711 RBMXL2 LINC01206 OPLAH
SPATA33 CRACD PHF7 FER1L6-AS1 CDC14A KASH5 SLC9A2 PPP1R36 SAYSD1 VRK3 KDM1A MAEL RAD17 MCIDAS GPRC5C PNMA6E SYNGR4 ZNF729 STK36 IFT122 LINC00654 HORMAD1 GPR137 ZFPM1 XRCC6
